Cell type: Plasma cell, Pancreas
Species: Mus musculus
Database: CellMarker 2.0
Cell Ontology: CL:0000786
Papers: Loss of Rnf43 Accelerates Kras-Mediated Neoplasia and Remodels the Tumor Immune Microenvironment in Pancreatic Adenocarcinoma. Gastroenterology 2022 (PMID 34973294)
Tissue: Pancreas
Condition: normal

Marker genes (1):
- Jchain (immunoglobulin joining chain): experiment (PMID 34973294)
